microRNA set: SLC25A30
Species: Homo sapiens
Database: miEAA, NPInter mature

microRNAs (18):
hsa-miR-10b-3p, hsa-miR-124-3p, hsa-miR-126-3p, hsa-miR-1264, hsa-miR-1303, hsa-miR-130b-3p, hsa-miR-21-3p, hsa-miR-3142, hsa-miR-32-3p, hsa-miR-3200-3p, hsa-miR-373-3p, hsa-miR-382-3p, hsa-miR-449b-3p, hsa-miR-506-3p, hsa-miR-515-3p, hsa-miR-519e-3p, hsa-miR-583, hsa-miR-657
